PMC5007654-srep32566-s2.xls-DISEASE GENE-XBP1 XBP1
Homo sapiens, Enrichr library Rummagene transcription factors

Study: PMC5007654
Set type: gene sets mined from supplementary tables of open-access papers
Resource: https://rummagene.com/

Genes (66):
HNF1A, SSR1, SCN2B, TNKS, LINGO2, SCO2, LRP8, DNER, SLC6A13, RXRA, DHRS3, ALDOB, LDLR, PPP1R3B, CALM3, GCK, TARDBP, OLR1, TGFBR1, LTBP1, RETN, GRIN3B, CCR6, STRN4, OVOL1,
NABP1, PTGDR, SERPING1, THRB, BNC2, IL10, SMARCB1, OR2K2, SMAD3, LRRC18, UGT1A1, TP63, PRKN, RORA, TLR1, LIPC, MINPP1, HLA-DOB, IRF2BP2, GCDH, WWOX, TSHR, SYCP2L, GNAS, COL4A2,
GFRA3, CCR1, SRPX2, CPLANE2, ANKS1A, UBE2T, TERT, INPP5E, WDR36, GLIS3, SLC17A3, NCAPH2, KITLG, FGA, CDK6, IRF1
